PFOCR Pathway Figure Associations 2024
Organism: Homo sapiens
Source: Harmonizome
Sets of genes/proteins extracted from pathway figures in research publications using optical character recognition, updated for 2024

## PMC2430594__F1
Cartoon of two of the most promising DNA repair pathways for cancer therapeutics (Pathway Figure Optical Character Recognition, )
Genes: AGT, ATM, ATR, MPG, PCNA, XRCC1

## PMC11280978__F1
Mechanism of action by which MNPs cause neurotoxicity (Pathway Figure Optical Character Recognition, )
Genes: BDNF, DNMT1, WNT2

## PMC10950925__F5
Ferroptosis Signaling Pathway (Pathway Figure Optical Character Recognition, )
Genes: GLS, GPX4, GSS, SLC1A5, STEAP3, TF

## PMC11200741__F1
Canonical pathway (WNT/Beta-catenin pathway) (Pathway Figure Optical Character Recognition, )
Genes: APC, CTNNB1, GSK3B, LEF1, LRP5, LRP6

## PMC3157228__F7
Scheme for changes in the molecular pattern of inflammatory signaling, antigen processing, and presentation in attacked myofibers (Pathway Figure Optical Character Recognition, )
Genes: CIITA, IFNGR1, IFNGR2, PSMB8, STAT1

## PMC10036296__F1
An Evolving Understanding of the Basis and Management of Vascular Complications of COVID-19: Where Do We Go From Here? (Pathway Figure Optical Character Recognition, )
Genes: ACE2, CRP, ICAM1, VWF

## PMC11046856__F2
Non-canonical Wnt signaling pathways (Pathway Figure Optical Character Recognition, )
Genes: JUN, RAC1, ROR2

## PMC2886068__F2
Bile salt synthetic pathways (Pathway Figure Optical Character Recognition, )
Genes: CYP27A1, CYP7A1, HSD3B7

## PMC10751872__F3
Advances in Regulating Cellular Behavior Using Micropatterns (Pathway Figure Optical Character Recognition, )
Genes: BMP2, LATS1, LATS2

## PMC11040941__F6
C6orf15 promotes liver metastasis via WNT/Beta-catenin signalling in colorectal cancer (Pathway Figure Optical Character Recognition, )
Genes: CPT1A, CTNNB1, LEF1

## PMC2887331__F2
Serine/threonine kinase Akt, also known as protein kinase B (PKB), has become a major focus of attention because of its critical regulatory role in diverse cellular processes, including cancer progression (Pathway Figure Optical Character Recognition, )
Genes: BAD, HIF1A, MTOR, PTEN

## PMC11240502__F2
Tryptophan metabolites interact with AhR and potentially interfere with serotonin and melatonin synthesis (Pathway Figure Optical Character Recognition, )
Genes: AANAT, AHR, ASMT, CYP1A1, CYP1A2, CYP1B1

## PMC10473144__F2
Resveratrol Mediated Regulation of Hippocampal Neuroregenerative Plasticity via SIRT1 Pathway in Synergy with Wnt Signaling: Neurotherapeutic Implications to Mitigate Memory Loss in Alzheimer’s Disease (Pathway Figure Optical Character Recognition, )
Genes: APC, CTNNB1, DKK1, GSK3B, LRP5, LRP6

## PMC209410__F1
The EXT proteins and HS biosynthesis (Pathway Figure Optical Character Recognition, )
Genes: CS, EXT1, EXT2, EXTL2, GAL

## PMC2760340__F2
Representation of NF1 interactions with the Ras and PI3K pathways (Pathway Figure Optical Character Recognition, )
Genes: GRB2, MTOR, NF1, PTEN

## PMC10930675__F8
RUNX2 and CXCR4 effects on melanoma cells (Pathway Figure Optical Character Recognition, )
Genes: CXCR4, MTOR, RUNX2

## PMC10308667__F2
Comprehensive insight into the correlation between ncRNAs and the Wnt/Beta-catenin signalling pathway in gastric cancer pathogenesis (Pathway Figure Optical Character Recognition, )
Genes: APC, CTNNB1, DKK1, GSK3B, NKD1

## PMC2667983__F4
Winter Temperature and UV Are Tightly Linked to Genetic Changes in the p53 Tumor Suppressor Pathway in Eastern Asia. (Pathway Figure Optical Character Recognition, )
Genes: LIF, MDM2, SCO2, TIGAR

## PMC10374588__F4
Graphical depiction of the mechanism of classical pyroptosis pathway and non-classical pyroptosis pathway (Pathway Figure Optical Character Recognition, )
Genes: GSDMD, IL1B, MYD88, TLR4

## PMC2435380__F1
Methionine metabolic pathway (Pathway Figure Optical Character Recognition, )
Genes: BHMT, CBS, GNMT, MTHFR

## PMC1808970__F3
AIRE expression is controlled by the lymphotoxin pathway (Pathway Figure Optical Character Recognition, )
Genes: AIRE, RELA, RELB

## PMC11279438__F3
Antioxidative role of vitamin D in muscle dysfunction (Pathway Figure Optical Character Recognition, )
Genes: FOXO3, KEAP1, MFN1, MFN2, OPA1, SIRT1

## PMC10378150__F1
STAT3 deficiency prevents GVHD in target organs while preserving GVL activity in lymphohematopoietic tissues (Pathway Figure Optical Character Recognition, )
Genes: CD4, MYC, STAT3

## PMC2546860__F2
Glycerol biosynthesis and other major pathways contributing to cytosolic NAD+/NADH balance in S (Pathway Figure Optical Character Recognition, )
Genes: GPD1, NDE1, TPI1

## PMC10473144__F3
Resveratrol Mediated Regulation of Hippocampal Neuroregenerative Plasticity via SIRT1 Pathway in Synergy with Wnt Signaling: Neurotherapeutic Implications to Mitigate Memory Loss in Alzheimer’s Disease (Pathway Figure Optical Character Recognition, )
Genes: APC, GSK3B, LRP5, LRP6

## PMC10520974__F7
Noncoding RNAs as an emerging resistance mechanism to immunotherapies in cancer: basic evidence and therapeutic implications (Pathway Figure Optical Character Recognition, )
Genes: CD28, CD38, CD4, CSF1R, TGFBR1, TGFBR2

## PMC2455793__F1
Interaction between two known Egr1 target genes, PTEN and fibronectin achieves a delicate balance between attachment and apoptosis of detached cells (anoikis) (Pathway Figure Optical Character Recognition, )
Genes: BAD, CTNNB1, EGR1, FAS, PTEN

## PMC2600469__F4
Genes regulated by SHP in PPAR signaling pathway (Pathway Figure Optical Character Recognition, )
Genes: CD36, CP, LPL, SCD

## PMC10605613__F3
Cellular regulatory pathways involving PrPC protein in cancer (Pathway Figure Optical Character Recognition, )
Genes: FLNA, FYN, MMP11, MMP9, SATB1, XIAP

## PMC183833__F2
Canonical Wnt/Beta-catenin pathway (Pathway Figure Optical Character Recognition, )
Genes: APC, CCND1, CTNNB1, FRAT1, LRP5, TBP

